familial cold autoinflammatory syndrome 2
Rattus norvegicus, Rat Genome Database disease ontology annotations

A familial cold autoinflammatory syndrome characterized by autosomal dominant inheritance that has material basis in heterozygous mutation in the NLRP12 gene on chromosome 19q13.

Identifier: DOID:0090063
Synonyms: FCAS2; NLRP12-associated hereditary periodic fever syndrome; NLRP12-related condition
Parent terms: is a autosomal dominant disease; is a familial cold autoinflammatory syndrome
Evidence codes: ISO sequence orthology

Genes annotated directly (2):
- Rapgefl1 (Rap guanine nucleotide exchange factor like 1): ISO from ClinVar
- Nlrp12 (NLR family, pyrin domain containing 12): ISO from CTD; ISO from OMIM; ISO from ClinVar PMID:16199547
